# KEGG_FRUCTOSE_AND_MANNOSE_METABOLISM

Organism: Homo sapiens
Source: MSigDB 2026.2.Hs, KEGG legacy pathways

Fructose and mannose metabolism

Members (34):
- FBP1 (fructose-bisphosphatase 1)
- PFKL (phosphofructokinase, liver type)
- MTMR1 (myotubularin related protein 1)
- GMDS (GDP-mannose 4,6-dehydratase)
- MTMR7 (myotubularin related protein 7)
- KHK (ketohexokinase)
- FPGT (fucose-1-phosphate guanylyltransferase)
- PFKFB4 (6-phosphofructo-2-kinase/fructose-2,6-biphosphatase 4)
- PMM2 (phosphomannomutase 2)
- TPI1 (triosephosphate isomerase 1)
- MTMR6 (myotubularin related protein 6)
- PFKFB2 (6-phosphofructo-2-kinase/fructose-2,6-biphosphatase 2)
- FBP2 (fructose-bisphosphatase 2)
- MPI (mannose phosphate isomerase)
- AKR1B1 (aldo-keto reductase family 1 member B)
- ALDOA (aldolase, fructose-bisphosphate A)
- PFKFB3 (6-phosphofructo-2-kinase/fructose-2,6-biphosphatase 3)
- MTMR2 (myotubularin related protein 2)
- SORD (sorbitol dehydrogenase)
- GMPPA (GDP-mannose pyrophosphorylase A)
- PFKM (phosphofructokinase, muscle)
- AKR1B10 (aldo-keto reductase family 1 member B10)
- PFKFB1 (6-phosphofructo-2-kinase/fructose-2,6-biphosphatase 1)
- PMM1 (phosphomannomutase 1)
- PFKP (phosphofructokinase, platelet)
- HK3 (hexokinase 3)
- ALDOB (aldolase, fructose-bisphosphate B)
- ALDOC (aldolase, fructose-bisphosphate C)
- GMPPB (GDP-mannose pyrophosphorylase B)
- FCSK (fucose kinase)
- PHPT1 (phosphohistidine phosphatase 1)
- GFUS (GDP-L-fucose synthase)
- HK1 (hexokinase 1)
- HK2 (hexokinase 2)

Exact source: hsa00051
